Set: Language Development Disorders
Species: Homo sapiens
Database: Enrichr library DisGeNET
Set type: genes associated with a disease
Resource: https://www.disgenet.org

Genes (12):
GRIN2A, ERF, PCDH11X, KCNA2, FOXP2, NRXN1, PTEN, BCL11A, CNTNAP2, SHANK3, SETBP1, DPYD
